Fibrillar collagen trimer
Homo sapiens, Enrichr library Jensen COMPARTMENTS

Set type: proteins located in a subcellular compartment
Resource: http://compartments.jensenlab.org/

Genes (9):
- LUM (lumican)
- COL3A1 (collagen type III alpha 1 chain)
- COL1A1 (collagen type I alpha 1 chain)
- COL11A1 (collagen type XI alpha 1 chain)
- COL1A2 (collagen type I alpha 2 chain)
- COL2A1 (collagen type II alpha 1 chain)
- COL5A2 (collagen type V alpha 2 chain)
- COL5A1 (collagen type V alpha 1 chain)
- COL5A3 (collagen type V alpha 3 chain)
